Organism: Canis lupus familiaris
Source: Gene Ontology annotations
Aspect: molecular function
Evidence codes: IBA biological aspect of ancestor; IEA electronic annotation; ISS sequence or structural similarity

Genes annotated directly (5):
- CRX (cone-rod homeobox): enables, ISS
- CTNNB1 (catenin beta 1): enables, IBA; IEA
- NCOA1: enables, IEA; IBA
- NR0B2: enables, IBA
- SMARCE1 (SWI/SNF related, matrix associated, actin dependent regulator of chromatin, subfamily e, member 1): enables, IBA; IEA

Genes annotated directly: enables, IEA (23):
- A0A8I3PQD1
- A0A8I3PQF5
- A0A8I3Q811
- A0A8I3Q9V1
- ARID1A (AT-rich interaction domain 1A)
- C1D
- CRY1 (cryptochrome circadian regulator 1)
- CRY2 (cryptochrome circadian regulator 2)
- EP300 (E1A binding protein p300)
- HIF1A (hypoxia inducible factor 1 subunit alpha)
- MED1 (mediator complex subunit 1)
- MYOD1 (myogenic differentiation 1)
- NCOA2
- NCOA3
- NCOR1
- NSD1
- PROX1 (prospero homeobox 1)
- SLC30A9 (solute carrier family 30 member 9)
- SMARCD3 (SWI/SNF related, matrix associated, actin dependent regulator of chromatin, subfamily d, member 3)
- TACC1 (transforming acidic coiled-coil containing protein 1)
- TCF7L2 (transcription factor 7 like 2)
- TRIM24 (tripartite motif containing 24)
- TRIP4

Further genes annotated to more specific terms (53):
DDX5 RARA MED16 PPARGC1B TCF21 TRIM68 GTF2B NR4A3 BRD8 CNOT1 NCOA6 MMS19 PRKCB DNAAF4 MED17 THRAP3 WIPI1 ESR1 DCAF1 RNF14 NR4A2 PAGR1 DAXX LATS1 NR4A1
NR1H4 ZBTB7A CCDC62 SRARP TAF10 DCAF13 MED30 TAF11 GTF2H1 WBP2 RNF6 MED25 CALR KDM1A TOB2 PADI2 LRIF1 FOXH1 RARB LEF1 HMGA1 TAF7 RARG TMF1 VDR
DDX54 ZNF366 NKX3-1

GO term: nuclear receptor binding
Binding to a nuclear receptor protein. Nuclear receptor proteins are DNA-binding transcription factors which are regulated by binding to a ligand.
Identifier: GO:0016922
Synonyms: ligand-dependent nuclear receptor binding; nuclear hormone receptor binding
Parent terms: is a RNA polymerase II-specific DNA-binding transcription factor binding
Child terms with annotated genes: nuclear estrogen receptor binding (24); nuclear glucocorticoid receptor binding (7); nuclear vitamin D receptor binding (4); nuclear retinoic acid receptor binding (8); nuclear thyroid hormone receptor binding (13); nuclear androgen receptor binding (14)
